APEX1 (apurinic/apyrimidinic endodeoxyribonuclease 1)
Homo sapiens, RegNetwork

Targets (31):
- NXF2 (nuclear RNA export factor 2)
- CSNK2A1 (casein kinase 2 alpha 1)
- HIF1A (hypoxia inducible factor 1 subunit alpha)
- SET (SET nuclear proto-oncogene)
- HDAC1 (histone deacetylase 1)
- XRCC6 (X-ray repair cross complementing 6)
- DCTN1 (dynactin subunit 1)
- NFKB1 (nuclear factor kappa B subunit 1)
- SLC5A5 (solute carrier family 5 member 5)
- MUTYH (mutY DNA glycosylase)
- FEN1 (flap structure-specific endonuclease 1)
- ANP32CP (acidic nuclear phosphoprotein 32 family member C, pseudogene)
- PCNA (proliferating cell nuclear antigen)
- HMGB2 (high mobility group box 2)
- TP53 (tumor protein p53)
- CD19 (CD19 molecule)
- CYP11B2 (cytochrome P450 family 11 subfamily B member 2)
- RELA (RELA proto-oncogene, NF-kB subunit)
- EP300 (EP300 lysine acetyltransferase)
- NME1 (NME/NM23 nucleoside diphosphate kinase 1)
- CCL2 (C-C motif chemokine ligand 2)
- APEX1 (apurinic/apyrimidinic endodeoxyribonuclease 1)
- XRCC1 (X-ray repair cross complementing 1)
- POLB (DNA polymerase beta)
- UBE2I (ubiquitin conjugating enzyme E2 I)
- HSPA1A (heat shock protein family A (Hsp70) member 1A)
- TXN (thioredoxin)
- ANP32A (acidic nuclear phosphoprotein 32 family member A)
- GZMA (granzyme A)
- HNRNPL (heterogeneous nuclear ribonucleoprotein L)
- PTH (parathyroid hormone)
